Proliferative diabetic retinopathy
Homo sapiens, Enrichr library DisGeNET

Set type: genes associated with a disease
Resource: https://www.disgenet.org

Genes (74):
HMGB1, ADRB3, PTN, AKR1A1, TNF, LGALS1, AKR1B1, CCL2, PML, SNAP47, BSG, SARDH, RUNX1, HMOX1, HGF, VWF, FN1, CCN1, SDS, CCNA2, GORASP1, SDHB, LOX, RELA, FGF2,
VEGFA, ADM, TNFSF15, IGFBP3, SDC1, UCP2, PPM1D, TNC, AOC3, GFER, PPARG, NRP1, SP1, ACE, MAPK3, ICAM1, GFAP, MIR146A, MMP9, MIR200B, MTHFR, KMT2D, EDN1, PLXDC1, IL6,
APLNR, RBP3, CXCL12, POLA1, SST, PNPLA2, MMP2, PPP3CA, EPO, TMSB4X, VAMP8, IL13, HPSE, BCOR, WNK1, SERPINF1, NFKB1, RBP4, C5, POSTN, SYT1, KDR, TCF7L2, IL10
